# hypothalamus hypoplasia

Organism: Mus musculus
Source: Mouse Genome Informatics, Mammalian Phenotype annotations of single-gene genotypes

decrease in the number of normal cells in normal arrangement in the hypothalamus, typically resulting in increased size

Genes whose perturbation gives this phenotype (2):
- Nr5a1 (nuclear receptor subfamily 5, group A, member 1): Nr5a1<tm1Enl>/Nr5a1<tm1Enl> PMID:8563022
- Pou3f2 (POU domain, class 3, transcription factor 2): Pou3f2<tm1Tno>/Pou3f2<tm1Tno> PMID:8543155

Identifier: MP:0014629
Synonyms: hypoplasia of the hypothalamus; hypoplastic hypothalamus
Parent terms: is a abnormal hypothalamus morphology
